Organism: Homo sapiens
Source: Probes & Drugs

Targets (6):
- GABRA1 (gamma-aminobutyric acid type A receptor subunit alpha1): cellular pActivity 7.55
- GABRA2 (gamma-aminobutyric acid type A receptor subunit alpha2): cellular pActivity 6.64
- GABRA5 (gamma-aminobutyric acid type A receptor subunit alpha5): cellular pActivity 6.6
- GABRB2 (gamma-aminobutyric acid type A receptor subunit beta2): cellular pActivity 7.55
- GABRB3 (gamma-aminobutyric acid type A receptor subunit beta3): cellular pActivity 6.6
- GABRG2 (gamma-aminobutyric acid type A receptor subunit gamma2): cellular pActivity 7.55

Compound: PD091746
